Organism: Homo sapiens
Source: Enrichr library PFOCR Pathways 2023
Set type: genes read from a pathway figure of a published paper
Resource: https://pfocr.wikipathways.org/

Genes (9):
IRF3, IRF7, IRF9, JAK1, STAT2, TLR3, TLR7, TRAF3, TYK2

Gene set: PMC3461102 F1
Study: PMC3461102
